DisGeNET Gene-Disease Associations
Organism: Homo sapiens
Source: Harmonizome
Gene-disease associations sourced from curated repositories, GWAS catalogues, animal models and the scientific literature

GSN, LTF, TGFBI, WDHD1 (Amyloid Of Cornea)
CCR5, TRIM63 (Inflammatory Abdominal Aortic Aneurysm)
LYPD4 (Venous Embolism)
ALK, ATIC, HNRNPA1 (Urinary Bladder Inflammatory Myofibroblastic Tumor)
CA1, CA2 (Transient Neonatal Renal Tubular Acidosis)
ANK3, BPIFA1, CAT, NOS1, RPS6KA1 (Partial Fetal Alcohol Syndrome; A fetal alcohol spectrum disorder that results in most, but not all, of the growth deficiency and/or craniofacial features of fetal alcohol syndrome including central nervous system dysfunction due to prenatal alcohol exposure. (Human Disease Ontology, DOID_0050666))
NAGA, TECPR2 (Late Infantile Neuroaxonal Dystrophy)
ITSN2, MTA2, SFSWAP (Pathological Personality Nos)
HRAS, SRCAP (Facial Wart)
FAS (Systemic Juvenile Chronic Arthritis)
ADA, AIP, STPG4, MIA, TTC7A (Multiple Gastrointestinal Atresias (Disorder))
GDNF, NID1 (Dysganglionosis)
EIF2AK3, MAPT, MOBP, SRSF2, STX6, TRA2B (Supranuclear Palsy, Progressive, 1)
COPE (Compassion Fatigue)
BCL7C, EPHB2, GDNF, RAB3A, RTBDN, ZNF668 (Papillary Ependymoma)
CRP (Early Disseminated Lyme Disease)
CXCL8 (Cerebral Arteritis)
GALNT3, KL (Other Chondrocalcinosis)
CRELD1 (Atrioventricular Septal Defect, Partial, With Heterotaxy Syndrome)
OMP, TGM2 (Adult Form Of Celiac Disease)
ALDH18A1, PYCR1 (De Barsy Syndrome)
ATP7B (Peripheral Artery Stenosis)
APP, EDN1, PLAU (Cerebrovascular Insufficiency)
FOXC1 (Iris Hypoplasia With Glaucoma)
LIG4, XRCC4 (Lig4 Syndrome)
ALDH5A1, CPT2 (Metabolic Disorder, Central Nervous System, Acquired)
ALS2, ERLIN2 (Primary Lateral Sclerosis Juvenile)
BDNF, MAP3K8, NCF1, SULT1E1 (Acute Disseminated Encephalitis)
GSTM1, GSTM2 (Acquired Sensorineural Hearing Loss)
IFNG, SBDS (Aplastic Anemia, Susceptibility To (Finding))
